Compound: Isochlorogenic acid A
Species: Homo sapiens
Database: Probes & Drugs

Targets (6):
- APP (amyloid beta precursor protein): biochemical pActivity 4.79
- G6PD (glucose-6-phosphate dehydrogenase): biochemical pActivity 4.42
- AKR1B10 (aldo-keto reductase family 1 member B10): biochemical pActivity 6.89
- EPHX2 (epoxide hydrolase 2): biochemical pActivity 5.55
- PTPN1 (protein tyrosine phosphatase non-receptor type 1): biochemical pActivity 4.42
- AKR1B1 (aldo-keto reductase family 1 member B): biochemical pActivity 7.06
